familial hypercholesterolemia
Rattus norvegicus, Rat Genome Database disease ontology annotations

A familial hyperlipidemia characterized by very high levels of low-density lipoprotein (LDL) and early cardiovascular disease.

Identifier: DOID:13810
Synonyms: APOA2-RELATED CONDITION; familial hyperbetalipoproteinaemia; familial hypercholesteremia; familial hypercholesterolemias; FH; FHC
Parent terms: is a Hypercholesterolemia; is a Hyperlipoproteinemia Type II
Child terms with annotated genes: autosomal recessive hypercholesterolemia (4); Familial Hypercholesterolemia due to Ligand-Defective Apolipoprotein B (1); Hypercholesterolemia, Autosomal Dominant, 3 (2)
Evidence codes: IDA direct assay; IMP mutant phenotype; ISO sequence orthology; ISS sequence or structural similarity

Genes annotated directly (23):
- Abca1 (ATP binding cassette subfamily A member 1): ISO from ClinVar PMID:19743957
- Abca5 (ATP binding cassette subfamily A member 5): ISO from ClinVar PMID:25741868
- Apoa2 (apolipoprotein A2): ISO from OMIM; ISO from ClinVar PMID:25741868
- Apob (apolipoprotein B): ISO from ClinVar PMID:10208479; ISO from ClinVar PMID:10388479; ISO PMID:3627182; 1 more
- Apoe (apolipoprotein E): IMP PMID:29166645; ISO from ClinVar; ISO from ClinVar PMID:10213549; 1 more
- Apoe<em1Ejt>: IMP PMID:29166645
- Apoe<em1Sage>: IMP PMID:29166645
- Atg4d (autophagy related 4D, cysteine peptidase): ISO from ClinVar PMID:20809525
- Ephx2 (epoxide hydrolase 2): ISO from OMIM; ISO from ClinVar PMID:10862610; ISO from ClinVar PMID:25741868
- Ghr (growth hormone receptor): ISO from OMIM; ISO from ClinVar PMID:11502828; ISO from ClinVar PMID:12910492
- Gk (glycerol kinase): IDA PMID:10642898
- Ldlr (low density lipoprotein receptor): ISO from OMIM; ISO from ClinVar PMID:1000167; ISO from ClinVar PMID:10064736; 50 more
- Ldlrap1 (low density lipoprotein receptor adaptor protein 1): ISO from ClinVar PMID:11326085
- Mefv (MEFV innate immunity regulator, pyrin): ISO from ClinVar PMID:10090880
- Pcsk9 (proprotein convertase subtilisin/kexin type 9): ISO from ClinVar PMID:10357843; ISO from ClinVar PMID:11668641
- Pon2 (paraoxonase 2): ISO PMID:16776623
- Ppp1r17 (protein phosphatase 1, regulatory subunit 17): ISO from ClinVar PMID:25741868 | susceptibility, ISO from OMIM
- Rbp4 (retinol binding protein 4): disease progression, ISO PMID:24720534
- Serpine1 (serpin family E member 1): ISO PMID:19004443
- Smarca4 (SWI/SNF related BAF chromatin remodeling complex subunit ATPase 4): ISO from ClinVar PMID:1998642
- St6galnac1 (ST6 N-acetylgalactosaminide alpha-2,6-sialyltransferase 1): ISO from ClinVar PMID:25741868
- Stap1 (signal transducing adaptor family member 1): ISO from ClinVar PMID:26036859
- Zglp1 (zinc finger, GATA-like protein 1): ISO from ClinVar PMID:20809525

Genes annotated directly: ISO from ClinVar (39):
Pik3c2g Agk Samd8 Pikfyve Ocrl Uggt1 Hacl1 Inpp4b Inpp5f Napepld Dgkh Ffar1 Pip5k1b Plcb4 Pibf1 St6galnac5 Agmo Atp8a1 Sptlc2 Abca8 Slc27a2 Mib1 Rchy1 Sqle Bpnt1
Gpd1 Spty2d1 Cckbr Fnta Plekha5 Oxsm Olr1 Mbtps2 Plekha3 Esco2 Lactb Dgkg Agpat5 Pla1a
